# IL1-mediated signaling events

Organism: Mus musculus
Source: NCI-Nature Pathway Interaction Database, Enrichment Map gene sets
Note: members projected from human orthologs

Genes (34):
Casp1, Prkcz, Ticam2, Pik3ca, Traf6, Mapk8, Il1rn, Ikbkb, Ube2n, Erc1, Sqstm1, Map2k6, Ube2v1, Myd88, Il1r2, Nfkb1, Tollip, Jun, Il1a, Irak4, Il1r1, Map3k7, Irak1, Irak3, Pik3r1,
Ikbkg, Tab1, Tab2, Il1rap, Map3k3, Rela, Il1b, Prkci, Chuk
